Relations of Homo sapiens POTEM in curated interaction databases, through Pathway Commons

POTEM interacts with CIT (BioGRID) [PMID 31586073]; GBA1 (BioGRID) [PMID 34644545].